Organism: Homo sapiens
Source: ChEA3 tissue library, prostate
Content: genes co-expressed with the factor in samples of this tissue

Co-expressed genes (300):
NKX2-2, CREB3L4, RPL7P16, METAP1D, TULP1, PAIP2B, DLX2, RP11-546M4.1, EN1, PDCL3P4, KCNK12, EPCAM, GHRHR, RGS11, TCEA3, ANKZF1, RGPD3, TMEM178A, CRYBA2, PRRT3, ACP4, MLPH, CFAP90, ALMS1P1, RAB17,
PHGR1, VAX2, GPR160, RP5-966M1.6, HGFAC, INO80B, GRID2, HSD17B11, RIMBP2, PRR16, THUMPD2, LNX1, AC026348.1, ZGRF1, MINDY4, OACYLP, SLC23A3, AC024937.6, FYB2, CMTM8, TMEM198, RP11-780M14.1, SS18L2, GOT2P1, SPINK8,
SMARCC1, SETP21, RBSN, AC093162.5, ATP8A2P1, UCN, SETP17, PRLH, DCST2, TMEM89, RP11-694I15.7, PRPF3, AC068134.10, AC110299.5, RNF138P1, CATSPERT, RP11-529F4.1, ABCG5, RNF144A, ZNF491, RP11-72M10.4, AC009237.2, ANKRD30A, EIF2B5, VN1R13P,
AC016700.6, AC011742.3, GNPAT, ALK, CTC-447K7.1, NR1I2, GREM2, ECEL1, RP11-478C6.1, TOP2B, ZNF80, IHH, SH3RF3, DIS3L2, MTATP6P13, GABRG1, IL17B, TIMM8AP1, CTD-2195M15.1, CTNND2, TTC32, LYG1, PGC, CIMIP2C, RP11-798K23.5,
XXCOS-LUCA11.5, NDUFA10, LRGUK, SLC6A7, PMS2P3, RP11-549A6.1, SLC45A2, RP11-466G12.2, RP11-65E22.2, CTD-2015H6.2, RP11-366M4.11, C3orf22, MTCO3P9, TTC21A, BOLA2P2, WDSUB1, GJC2, SAP30, HMGB3P3, OR13Z3P, RPL7P18, RP11-83A24.1, IQCB1, RP11-478C6.6, ALCAM,
GUSBP6, RP1-130G2.1, MTND4P11, FNBP1P1, YJEFN3, SEPHS2P1, PLAC8L1, RORC, MCEE, RP11-669B18.1, RFX8, SNTG2, PMS1, FAM171B, ZNF385B, ANKRD39, AC007679.4, RP11-517B11.6, FTOP1, BRSK2, P4HTM, ASPRV1, RP11-546B8.3, LARP1P1, M1AP,
RP11-401N16.2, OFCC1, TBC1D8, RP11-26H16.4, ZPBP2, GUCY1B1, CTXN3, BRD9P2, CFAP36, OR7E59P, TMEM81, RP11-299J3.6, CCDC185, EDARADD, RPSAP26, KIF9, KIF5C, RP11-488L18.4, CTC-360J11.4, ZBTB12BP, PCDHB11, DCLK3, RP11-12A20.4, GYPE, FBLL1,
MGARP, RP11-562I5.1, KCNMB2, TACR1, DPPA2P2, ROPN1, AC132008.1, ACOT12, RBP2, RP11-381E24.1, SNORC, DDX59, NBPF22P, GAPDHP47, LTO1P1, ELOCP21, TNRC18P1, RPL17P17, ANKRD53, RGS2, AC097523.1, RP4-682E18.1, RP11-287D1.3, CFAP96, ALLC,
RPL32, AC093838.4, RP11-369K17.2, SLC6A1, SMARCE1P6, AGAP1, CCDC138, PCDHA1, DDTP1, UBE2E3, CDK15, CAMK2N2, CFAP100, CFAP65, FBLN7, ZSCAN1, TEX44, CCDC144NL, SEC22C, RPL37A, VN1R20P, OTULINL, BTN1A1, CACNA2D2, RP11-384L8.2,
ATP2B2, ADGRF5, MKRN2OS, RPL3P13, RP11-451H23.1, CYCSP12, SNX25P1, ASAP3, TVP23BP1, COX6B1P5, RP4-633H17.2, PCDHB4, C1orf185, BCL2L12P1, RPS27, OR7E91P, GMCL1, CFL1P5, SNAI1P1, TIFAB, AC016561.1, EMX1, KLHDC8A, AC069213.4, DUSP5P1,
AC007969.4, AQP12A, DPPA2P3, FAM170A, CDK4P1, RP11-373N24.2, MTND4P23, CGREF1, AC092159.1, RP11-270B14.1, RP3-522D1.2, APOC4, RP3-336K20__B.2, HMGB1P31, TRIM36, AQP12B, ACTG1P1, CTDSPL, FOSL1P1, RP4-801G22.3, LIN28AP1, GNAT1, AC092578.1, CTD-2593A12.3, SUMO2P19,
MTND3P16, RP4-771M4.2, EIF3KP1, MTND4LP17, RP11-756P10.1, RP11-690C23.3, LRRC31, SCNN1G, RPS17P1, F5, RXFP3, HMGB1P27, LSM3, RP11-758N13.3, COL6A6, TRIM61, RP11-492I2.1, RP11-122G18.9, RP11-480D4.4, DAP3P2, DNAH1, AC105402.3, HTR1F, SPZ1, RP11-708J19.3

Transcription factor: DLX1 (distal-less homeobox 1)
